Kinase: CLK1 (CDC like kinase 1)
Species: Homo sapiens
Database: KEA3, Cheng.PPI library
Content: binding partners compiled by Cheng and colleagues

Interacting proteins (12):
DOCK9, GOLM1, LUC7L3, MBP, PIAS4, PPIG, PRPF4, PTPN1, SRSF1, SRSF6, UBL5, YWHAG
